Organism: Escherichia coli K-12 MG1655
Source: iModulonDB, dataset precise815
Method: independent component analysis of an RNA expression compendium
Expression variance explained: 0.08%

Member genes:
- fepD (b0590): ferric enterobactin ABC transporter membrane subunit FebD [Inorganic ion transport and metabolism]
- ydhX (b1671): putative 4Fe-4S ferredoxin-type protein [Energy production and conversion]
- ydhW (b1672): protein YdhW
- ydhV (b1673): putative oxidoreductase [Energy production and conversion]
- ydhY (b1674): putative 4Fe-4S ferredoxin-type protein [Energy production and conversion]
- ydiE (b1705): PF10636 family protein YdiE [Inorganic ion transport and metabolism]
- preA (b2147): NAD-dependent dihydropyrimidine dehydrogenase subunit PreA [Energy production and conversion]
- cirA (b2155): ferric dihyroxybenzoylserine outer membrane transporter [Inorganic ion transport and metabolism]
- feoA (b3408): ferrous iron transport protein A [Inorganic ion transport and metabolism]
- feoB (b3409): Fe(2(+)) transporter FeoB [Inorganic ion transport and metabolism]
- feoC (b3410): ferrous iron transport protein FeoC [Transcription]

iModulon: Fe-related-1 iModulon
Category: Metal Homeostasis
